# positive regulation of translation

Organism: Aspergillus nidulans FGSC A4
Source: Gene Ontology annotations
Aspect: biological process
Evidence codes: IBA biological aspect of ancestor; IEA electronic annotation

Any process that activates or increases the frequency, rate or extent of the chemical reactions and pathways resulting in the formation of proteins by the translation of mRNA or circRNA.

Genes annotated directly (2):
- ANIA_07450 (putative mitochondrial respiratory complex I chaperone (Cia84)): involved in, IEA
- guf1: involved in, IBA; IEA

Genes annotated directly: involved in, IBA (4):
ANIA_00625, ANIA_01013, ANIA_00505, ANIA_01288

Further genes annotated to more specific terms (10):
ANIA_00167, ANIA_01521, ANIA_03413, ANIA_04015, ANIA_04315, ANIA_04875, ANIA_05111, ANIA_06599, gisB, rmt2

Identifier: GO:0045727
Synonyms: positive regulation of protein anabolism; positive regulation of protein biosynthesis; positive regulation of protein biosynthetic process; positive regulation of protein formation; positive regulation of protein synthesis; up regulation of protein biosynthetic process
Parent terms: is a regulation of translation; is a positive regulation of gene expression; is a positive regulation of protein metabolic process
Regulates: positively regulates translation
Child terms with annotated genes: positive regulation of translation in response to stress (1); positive regulation of translational elongation (1); positive regulation of translational fidelity (2); positive regulation of translational termination (1); positive regulation of translational initiation (3); positive regulation of mitochondrial translation (2); positive regulation of cytoplasmic translation (2)
